# HOXD10 (homeobox D10)

Organism: Homo sapiens
Source: TFLink, small-scale evidence

Targets (1):
- HOXD9 (homeobox D9): inferred by curator [TRED]; PMID 17202159
